# adult DM3 lineage neuron

Organism: Drosophila melanogaster
Source: Alliance of Genome Resources curated wild-type expression

Any neuron (FBbt:00005106) that is part of some adult (FBbt:00003004) and develops from some neuroblast DPMpm2 (FBbt:00050100).

Genes expressed here (1):
- sim (single-minded): (third instar larval stage, immunohistochemistry) PMID:21945234; (third instar larval stage, in situ reporter) PMID:21945234

Further genes annotated to more specific terms (6):
5-HT1A, amn, Ddc, Delta, Gad1, Hn

Identifier: FBbt:00050102
Synonyms: adult DM3 lineage neuron; adult DPMpm2 lineage neuron
Parent terms: is a DPMpm2 lineage neuron; is a adult CNS neuron; part of adult DM3 lineage clone
Child terms with annotated genes: mushroom body dorsal paired medial cell (6)
